Brain
Homo sapiens, Harmonizome dataset dbGAP Gene-Trait Associations

1: The portion of the vertebrate central nervous system that constitutes the organ of thought and neural coordination, includes all the higher nervous centers receiving stimuli from the sense organs and interpreting and correlating them to formulate the motor impulses, is made up of neurons and supporting and nutritive structures, is enclosed within the skull, and is continuous with the spinal cord through the foramen magnum. Also named encephalon. 2: A nervous center in invertebrates comparable in position and function to the vertebrate brain. (BRENDA Tissue and Enzyme Source Ontology, BTO_0000142)

Set type: trait
Association: gene-trait associations curated from genetic association studies
Measurement: genetic association by data aggregation from genome-wide association and other genetic association studies

Genes (34):
- DENND2B (DENN domain containing 2B)
- KANSL1 (KAT8 regulatory NSL complex subunit 1)
- HMGA2 (high mobility group AT-hook 2)
- GCNT2 (glucosaminyl (N-acetyl) transferase 2 (I blood group))
- SBNO1 (strawberry notch homolog 1)
- DNAH11 (dynein axonemal heavy chain 11)
- CDH4 (cadherin 4)
- SH3BP5 (SH3 domain binding protein 5)
- EMC1 (ER membrane protein complex subunit 1)
- FGF14 (fibroblast growth factor 14)
- FRMD6 (FERM domain containing 6)
- SHB (SH2 domain containing adaptor protein B)
- CADPS2 (calcium dependent secretion activator 2)
- BOK (BCL2 family apoptosis regulator BOK)
- YAP1 (Yes1 associated transcriptional regulator)
- GLYATL3 (glycine-N-acyltransferase like 3)
- RSPH4A (radial spoke head component 4A)
- VLDLR-AS1 (VLDLR antisense RNA 1)
- FARP1 (FERM, ARH/RhoGEF and pleckstrin domain protein 1)
- CSMD2 (CUB and Sushi multiple domains 2)
- THSD7B (thrombospondin type 1 domain containing 7B)
- DDC (dopa decarboxylase)
- KCNIP4 (potassium voltage-gated channel interacting protein 4)
- SNTG1 (syntrophin gamma 1)
- WDR70 (WD repeat domain 70)
- NTN4 (netrin 4)
- SGCZ (sarcoglycan zeta)
- SLIT1 (slit guidance ligand 1)
- ELMO1 (engulfment and cell motility 1)
- CNTN5 (contactin 5)
- TNNI3K (TNNI3 interacting kinase)
- ULK4 (unc-51 like kinase 4)
- PTPRD (protein tyrosine phosphatase receptor type D)
- DENND4A (DENN domain containing 4A)
